Organism: Mus musculus
Source: Enrichr library MGI Mammalian Phenotype 2017
Set type: genes associated with a phenotype

Genes (40):
Prlr, Fkbp4, Map3k14, Neat1, Elf5, Med1, Hras, Lbh, Arhgap5, Ncoa1, Hoxc6, Nrg3, Apc, Brca1, Xiap, Neo1, Cited1, Kdm5b, Cebpb, Prl, Pgr, Trp53, Stat5b, Tbx3, Dgat1,
Ddr1, Ntn1, Bcl2l11, ZNF613, Plg, Igfbp7, Cdh3, Csf1, Stat5a, Gprc6a, Ncoa3, THUMPD3-AS1, Hpse, Cyp7b1, Esr1

Gene list: MP:0000628 abnormal mammary gland development
